limb development
Homo sapiens, Harmonizome dataset GO Biological Process Annotations 2023

The process whose specific outcome is the progression of a limb over time, from its formation to the mature structure. A limb is an appendage of an animal used for locomotion or grasping. Examples include legs, arms or some types of fin. (Gene Ontology, GO_0060173)

Link: http://amigo.geneontology.org/amigo/term/GO_0060173
Set type: biological process
Association: gene-biological process associations from curated gene annotations
Measurement: association by literature curation

Genes (29):
CHD7, CIBAR1, COMP, DKK1, FGF10, FGF8, GLI3, GREM1, IFT122, INTU, IQCE, KAT2A, KAT2B, KDF1, KREMEN1, KREMEN2, LNPK, LRP4, MAP3K20, MEGF8, NOG, PCSK5, PTCH1, RSPO2, SALL1,
SMOC1, TBX4, ZNF141, ZNRF3
